Vinblastine sulfate
Homo sapiens, DSigDB

Evidence: approved drug, ChEMBL activity

Targets (3):
- ATXN2 (ataxin 2): Potency 10000.0 nM
- PAX8 (paired box 8): AC50 260.0 nM
- IDH1 (isocitrate dehydrogenase (NADP(+)) 1): Potency 82.0 nM
